# PBRM1

Organism: Homo sapiens
Source: Enrichr library Enrichr Submissions TF-Gene Coocurrence
Set type: genes that most often occur with a transcription factor in gene lists submitted by users
Resource: http://amp.pharm.mssm.edu/Enrichr

Genes (299):
CD44 APC AHNAK ARHGAP5 CHD7 HNRNPA2B1 HSPA4 TRIM33 MAP4K4 CHD6 PRKDC KIF1B HOOK2 HSPA8 CLASP2 ATP2B1 RBM25 ZNF148 PPP1CB TUBB CEP170 AFF4 ZNF292 MGA MBNL1
MYO5A ARHGEF12 DHX9 SMC3 ADNP SRSF11 HOOK3 ROCK1 MYCBP2 PDS5B ZEB2 TRIP12 THOC2 PRNP PIK3R1 HNRNPK FUBP1 ANKRD17 HP1BP3 SRSF1 SON DDX5 NF1 PUM2 PSIP1
HSP90AB1 SRSF6 SMG1 POLR1G BAZ1A SPAG9 DNMT1 SLMAP VIM SYNCRIP TRAF3 OSBPL8 FNDC3A ATRX PKN2 AHCTF1 CHD2 NAP1L1 PDS5A HIF1A LCOR RAD21 TOP1 ARFGEF1 SMC1A
MSH6 DDX3X HNRNPH1 TFRC DDX21 TJP1 DICER1 SETD2 RSF1 MYO9A CBX3 EPRS1 NCOR1 HNRNPU PPP1R12A TOP2B BAZ1B NUMA1 TIA1 EIF4A2 CLTC NR3C1 NASP SRRM2 CNOT1
ARID1B CDK6 DMXL1 ZNF638 CHD1 SRSF3 CAPRIN1 GTF2I KIDINS220 SFPQ PHF3 SERBP1 TCF4 TBL1XR1 THRAP3 BRWD1 DDX17 GNAS UTRN CSDE1 NAA15 PICALM XPO1 TTC3 HNRNPC
ILF3 PTEN FLNB SUZ12 SMAD4 TAOK1 MED13 SMC4 NCOR2 SMARCA5 TNRC6B TRA2B TRRAP SMARCC2 AKAP9 BAZ2B AURKB CTDSP2 PXDN SMCHD1 USP9X CKAP5 GSK3B CTCF RB1
NUP153 LPP EEA1 ZMYND8 LARP1 SMARCA2 CHD4 SPTAN1 KAT6A KMT2E STAT3 CCDC88A RICTOR SMARCC1 NCOA3 PIK3C2A RASA1 SPEN HNRNPR GPI SMARCA4 LUC7L3 NIPBL EGR1 KMT2A
CEP350 IDH1 COLEC11 ARID4B SLC4A7 LMNB1 ASH1L LRIG1 CCAR1 NSD1 KPNB1 FLNA SPTBN1 BBX EZH2 IQGAP1 PUM1 ACIN1 ARID2 PTBP3 EIF3A SLTM ARID1A FOXP1 CBX5
NCOA2 REV3L ROCK2 EGFR EIF4G2 RBM39 FRYL PHIP BPTF PAPOLA MATR3 STAG1 SF3B1 TMPO MYH9 PRPF40A BIRC6 CTNND1 SP3 NPM1 PCM1 CELF2 HNRNPA1 G3BP2 ZMYM2
RTN4 TOP2A HSP90B1 ZC3H11A EP300 HNRNPD JUN SCAF11 RIF1 NFIB NFAT5 PDPK1 NUCLEOLIN KTN1 HDAC2 MTF2 SYNE2 PLEC SMAD2 TNPO1 ATM DHX15 MKI67 TCF12 GOLGA4
LBR DST UBE3A MTDH KIF5B DPYSL2 ANKRD12 BCLAF1 JMJD1C MRPS7 RANBP2 SMC2 DEK CSNK1A1 CREBBP APP PRRC2C PABPC1 FN1 DDX6 ATF7IP HUWE1 BMPR2 SRCAP CHD9
MACF1 HECTD1 ACTB UBR5 CTNNB1 CELSR1 HNRNPM SLC38A2 NUCKS1 DDR2 USP34 CREB1 SRSF7 ATP2A2 WNK1 ERBIN NSD2 PRP4K YWHAZ KMT2C HSP90AA1 STAG2 TPR LNPEP
